Organism: Homo sapiens
Source: Enrichr library Azimuth 2023
Set type: marker genes of a cell type
Resource: https://azimuth.hubmapconsortium.org/

Genes (9):
CFB, CUX1, EID1, HP, LINC01133, MRPL33, MRPS21, SELENOP, UPK3B

Gene list: Lung V2 (HLCA)-ann Level 2-Mesothelium
